GO term: interleukin-1 receptor binding
Species: Xenopus tropicalis
Database: Gene Ontology annotations
Description: Binding to an interleukin-1 receptor.
Identifier: GO:0005149
Parent terms: is a cytokine receptor binding; is a growth factor receptor binding
Aspect: molecular function
Evidence codes: IEA electronic annotation

Genes annotated directly (3):
- LOC116409784 (uncharacterized LOC116409784): enables, IEA
- LOC105946938 (interleukin-1 beta-like): enables, IEA
- il1b (interleukin 1 beta): enables, IEA
